Organism: Homo sapiens
Source: Harmonizome dataset NURSA Protein-Protein Interactions
Set type: interacting protein
Association: protein-protein associations by co-occurrence of proteins in complexes recovered using IP-MS
Measurement: protein complex by immuno-precipitation followed by mass spectrometry

Genes (5):
SF3A3, SF3B3, SF3B1, SF3A1, SNRPA1

Gene set: SF3B2
splicing factor 3b, subunit 2, 145kDa. This gene encodes subunit 2 of the splicing factor 3b protein complex. Splicing factor 3b, together with splicing factor 3a and a 12S RNA unit, forms the U2 small nuclear ribonucleoproteins complex (U2 snRNP). The splicing factor 3b/3a complex binds pre-mRNA upstream of the intron's branch site in a sequence-independent manner and may anchor the U2 snRNP to the pre-mRNA. Splicing factor 3b is also a component of the minor U12-type spliceosome. Subunit 2 associates with pre-mRNA upstream of the branch site at the anchoring site. Subunit 2 also interacts directly with subunit 4 of the splicing factor 3b complex. Subunit 2 is a highly hydrophilic protein with a proline-rich N-terminus and a glutamate-rich stretch in the C-terminus. [provided by RefSeq, Jul 2008] (NCBI Entrez Gene Database, 10992)
Link: http://www.ncbi.nlm.nih.gov/gene/10992
